Lipomatous Neoplasm
Homo sapiens, Harmonizome dataset DisGeNET Gene-Disease Associations

Link: https://www.disgenet.org/browser/0/1/0/C0206631
Set type: disease
Association: gene-disease associations curated from genetic association studies
Measurement: genetic association by data aggregation from genome-wide association and other genetic association studies

Genes (14):
GTF2H1 SQSTM1 CD34 DDIT3 DCTN4 NUP62 KRAS LRP1 MDM2 PMAIP1 KHDRBS1 PLAG1 CDK4 CD6
